# DNAJC1 human tf ARCHS4 coexpression

Organism: Homo sapiens
Source: Enrichr library ARCHS4 TFs Coexp
Set type: genes whose expression correlates most with the named gene across public RNA-seq samples
Resource: http://amp.pharm.mssm.edu/archs4

Genes (299):
ABCB10, ABHD16A, AC006386.1, AC009474.2, AC010677.5, AC012005.1, AC018738.2, AC021016.7, AC023491.2, AC025750.5, AC079834.1, AC091304.1, AC104306.1, AC110615.1, AC127070.1, ACADS, ACOT4, ACTR2, ADORA2A, ADSL, AKIRIN2, AKR7A2, AL645728.1, ALKBH6, AMDHD2,
ANKRD30A, ANXA6, AP002381.2, ARL11, ATP5MGP3, B3GALT6, BBLN, BCKDK, BOLL, BP-2171C21.4, C16orf86, C1QBP, CARS2, CBX3P9, CBX4, CCDC102A, CCDC74BP1, CCNQ, CD320, CELP, CHCHD10, CHIC2, CHST11, CLEC11A, CNPY3,
COMT, COMTD1, CORO7, CREG1, CTD-2031P19.4, CTD-2248H3.1, CTD-2270N23.1, CTD-2547L16.3, CTNNBL1, DNAJC21, DNLZ, DPEP3, DTNBP1, DUSP23, DUT, EEF1A1P17, EEF1A1P31, EEF1A1P8, EIF2AK4, EIF3M, EPDR1, ESRRAP2, EXOSC4, EYS, FADD,
FAU, FCRL6, FTLP2, FUT2BP, FUT7, GGPS1, GIMAP7, GLMN, GLRX2, GPX4, GTF3A, HAGHL, HNRNPA1P36, HSP90AA2P, HSPBP1, IDH2, IER2, IFITM10, IGHJ1, IGLL1, IKBKB, IMP3, ITFG2, ITPKB, KB-226F1.4,
KCNN4, KIF12, KIFC3, KIR2DL3, KIR2DL4, KIR3DL1, KLF1, KLRK1, KRT8P2, LMF2, LSM4, LSM7, LY9, LYAR, MADCAM1, MAP1S, MATK, MED30, MIF, MRPL23, MRPL41, MRPL57, MRPS26, MRPS34, MSTO2P,
MZT2A, NAPRT, NDUFB11, NDUFC2-KCTD14, NELFE, NENF, NHERF1, NSUN5, NT5C, NTMT1, NUBP1, NUDT8, NXT1, PANK4, PARP16, PCDHGB8P, PFN1, PHF11, PLA2G12A, PLAAT4, PNKP, POLD1, POM121L7P, PRELID1, PRKRIP1,
PRSS57, PSMC3IP, PSPC1, PXMP2, RALY, RASSF7, RBCK1, RBM8B, RCL1, RDH14, RER1, REX1BD, RNF130, RP1-278E11.3, RP1-37E16.12, RP11-111F5.5, RP11-157F20.1, RP11-159H22.1, RP11-159H3.1, RP11-165H4.2, RP11-188I24.1, RP11-220D10.1, RP11-242C24.2, RP11-262D11.2, RP11-295K3.1,
RP11-295P9.2, RP11-310N16.1, RP11-342F17.1, RP11-352E6.2, RP11-401L13.4, RP11-40C6.2, RP11-467L13.5, RP11-483K5.2, RP11-624L12.1, RP11-627K11.1, RP11-632C17__A.1, RP11-644F5.10, RP11-80H5.5, RP11-874G11.1, RP11-889L3.1, RP3-399J4.2, RP4-612B15.2, RP4-725G10.3, RP5-1099D15.1, RPL10AP6, RPL12P11, RPL12P15, RPL12P19, RPL12P27, RPL13,
RPL13AP3, RPL15P2, RPL15P3, RPL17P26, RPL17P50, RPL18, RPL19, RPL19P13, RPL23, RPL23AP14, RPL23AP15, RPL23AP38, RPL23AP43, RPL23AP52, RPL23AP75, RPL23AP93, RPL23AP95, RPL24P8, RPL27A, RPL29P23, RPL35AP19, RPL37AP1, RPL37P2, RPL37P23, RPL3P10,
RPL3P12, RPL3P3, RPL3P4, RPL41P2, RPL41P5, RPL5P17, RPL5P30, RPL5P34, RPL5P5, RPL6P25, RPL6P27, RPL7AP66, RPP25, RPS13, RPS13P2, RPS23P8, RPS7P7, RPS7P8, RPSA2, RPSAP5, RSRP1, RUSC1, S1PR4, SAMD3, SCAND1,
SDF2L1, SELENOH, SH2D1A, SHARPIN, SIGIRR, SIGLEC17P, SLBP, SLC25A15, SLC25A42, SLC39A3, SLX1A, SLX1B, SMIM1, SPNS3, SPSB3, SUN3, TFR2, THEM6, THOC3, TIMM9, TMCO4, TMEM128, TMEM160, TMEM187, TOMM20P2,
TOMM6, TOP1, TPRA1, TPT1P12, TPT1P4, TPT1P9, TRAPPC5, TRGC2, TSPO, TTC36, TVP23A, TXNRD2, UBE2D2, UBL7, UTP23, VAMP8, YIF1B, YKT6, ZDHHC12, ZGPAT, ZNF487, ZNF593, ZNF764, ZNHIT2
